Organism: Aspergillus nidulans FGSC A4
Source: Gene Ontology annotations
Aspect: biological process
Evidence codes: IMP mutant phenotype

Genes annotated directly (2):
- lreA (GATA transcription factor LreA): acts upstream of or within, IMP PMID:18291652
- ANIA_00387 (deoxyribodipyrimidine photo-lyase PHR1): acts upstream of or within, IMP PMID:18495868

GO term: cellular response to blue light
Any process that results in a change in state or activity of a cell (in terms of movement, secretion, enzyme production, gene expression, etc.) as a result of a blue light stimulus. Blue light is electromagnetic radiation with a wavelength of between 440 and 500nm.
Identifier: GO:0071483
Synonyms: cellular response to blue light stimulus
Parent terms: is a response to blue light; is a cellular response to light stimulus
